# response to muscle activity involved in regulation of muscle adaptation

Organism: Homo sapiens
Source: Gene Ontology annotations
Aspect: biological process
Evidence codes: IEA electronic annotation; ISS sequence or structural similarity

Any process that results in a change in state or activity of a cell or an organism (in terms of movement, secretion, enzyme production, gene expression, etc.) as a result of a muscle activity stimulus. This process occurs as part of the regulation of muscle adaptation.

Genes annotated directly (4):
- AGT (angiotensinogen): involved in, ISS
- IL10RA (interleukin 10 receptor subunit alpha): involved in, IEA
- IL10 (interleukin 10): involved in, IEA
- MYOG (myogenin): involved in, ISS

Identifier: GO:0014873
Synonyms: response to fatigue
Parent terms: is a response to muscle activity; part of regulation of muscle adaptation
